Organism: Homo sapiens
Source: CellMarker 2.0
Tissue: Ovary
Condition: Ovarian Cancer

Marker genes (1):
- ITGA5 (integrin subunit alpha 5): reported as CD49e; experiment (PMID 32434219)

Cell type: Pancancer-associated fibroblast, Ovary, Ovarian Cancer
Papers: Distinct fibroblast functional states drive clinical outcomes in ovarian cancer and are regulated by TCF21. The Journal of experimental medicine 2020 (PMID 32434219)
